# hsa-miR-1911

Organism: Homo sapiens
Source: Enrichr library TargetScan microRNA 2017
Set type: predicted targets of a microRNA
Resource: http://www.targetscan.org/

Genes (1135):
AAK1 ABCB8 ABCC9 ABHD17B ABITRAM ABL2 ABR ACAP3 ACSM5 ACTBL2 ACTN1 ACTR10 ACVR1B ADAM12 ADAMTS18 ADGRF2P ADGRG4 ADPRH AEBP2 AFAP1L1 AFF2 AGFG2 AGO4 AGPAT3 AGPAT4
AHNAK2 AICDA AIDA AIFM2 AK9 AKAP12 AKAP13 AKT2 ALCAM ALDH1L2 ALDH3A2 ALG10B ALG14 AMER1 AMPD3 ANKHD1-EIF4EBP3 ANKLE2 ANKRD33B ANKRD34C ANKS6 AOC3 AP3M1 APH1B APLN APOLD1
ARF1 ARFIP1 ARG2 ARHGAP5 ARHGEF3 ARHGEF33 ARHGEF39 ARHGEF6 ARL13B ARL4C ARL5A ARMCX3 ARSB ARTN ARX ASB1 ASB13 ASB16-AS1 ASPH ATAD3C ATF3 ATMIN ATOSB ATP11B ATP2A2
ATP2B2 ATP6V1C1 ATP9A ATXN1L ATXN7 AURKB AVPR1A AXIN1 AXIN2 AXL B3GALNT2 B3GALT5 B3GNT2 B4GALT6 BACE1 BANF1 BCAT1 BCL2L10 BCL2L11 BCL2L2 BEND4 BEST3 BICD2 BICRAL BIRC5
BLOC1S6 BMP7 BMPR1B BRAP BRCC3 BRWD1 BSN BTAF1 BTBD9 BTN2A1 C11orf58 C18orf63 C1orf174 C1orf74 C1QTNF8 C21orf91 C2CD2L C6orf62 C8orf33 C8orf34 C8orf44-SGK3 CACNA1C CADM2 CALHM2 CALM2
CARHSP1 CAST CASTOR3P CCDC154 CCDC191 CCDC33 CCN1 CCN4 CCND1 CCNT2 CCR1 CCR3 CCT5 CCT8 CD226 CD28 CD302 CD4 CD58 CD59 CDC14A CDC14B CDC27 CDC42BPA CDH1
CDH6 CDIN1 CDK14 CDK17 CDK18 CDK5RAP2 CEBPG CELF2 CELSR2 CENPP CEP170 CEP41 CEP63 CEP97 CERT1 CETN3 CGNL1 CHAMP1 CHCHD1 CHD9 CHIT1 CHRDL1 CHRM5 CHRNA2 CHRNA5
CHSY1 CHTF8 CIAO2A CLASP1 CLCN4 CLCN5 CLEC4F CLIC5 CLIP2 CLMN CLRN1 CLSPN CLSTN1 CNKSR2 CNN3 CNNM1 CNOT7 CNR1 CNTF COG6 COL19A1 COL26A1 COL6A3 COMMD2 COPA
COX18 COX20 CPAP CPD CPLX2 CPPED1 CPSF6 CREBL2 CRIP3 CROCC CSMD3 CTBP2 CTC1 CTDSP2 CTSV CUL3 CWC15 CXCL10 CXCL12 CXCR2 CYB5R1 CYBB CYBRD1 CYP19A1 CYP51A1
CYYR1 DAG1 DAZAP2 DBNDD2 DCAF16 DCAF5 DCAF8L1 DCLK1 DCP2 DCTN4 DCUN1D5 DDHD1 DDN DDTL DDX19A DDX4 DDX60L DENND1A DENND1B DERA DFFB DHX58 DIDO1 DIP2B DIP2C
DIRC1 DISC1 DIXDC1 DLC1 DLL3 DMAC1 DNAH14 DNAI4 DNAJB2 DNAJC5 DOCK8 DPH3 DPY19L3 DSEL DSG2 DST DTWD1 DTX2 DZIP1 EBF1 EBF3 ECPAS EDNRA EGR1 EHD3
EHF EIF2AK2 EIF4E3 EIF4EBP3 ELF4 ELK4 ELMOD3 EMB EMCN ENGASE ENKUR ENO2 ENPEP ENPP1 ENTPD1 ENTPD7 EOLA1 EPCAM EPN3 ERBB4 ERC1 EREG ERGIC1 ETNK1 ETV7
EXOSC2 FAM110C FAM120AOS FAM120C FAM149A FAM149B1 FAM151B FAM167A FAM169A FAM174B FAM193A FAM199X FAM32A FANCC FAP FBXO11 FBXO22 FBXO3 FBXW2 FGFR1OP2 FHIP2A FHL3 FIGNL2 FKBP5 FKTN
FLII FLT1 FLVCR2 FMN1 FMO5 FN1 FNDC4 FNDC5 FOXJ2 FREM1 FREM2 FRS2 FUS FUT4 FUT8 FXN FXR1 FYCO1 FYTTD1 FZD3 FZD4 FZR1 G3BP2 GABRA6 GABRG2
GABRP GANC GARRE1 GATAD1 GATC GCH1 GCNT1 GCSAML GDAP1 GDE1 GFRA1 GID8 GIGYF2 GINS1 GINS2 GIPC2 GJA1 GJB2 GJC1 GJD3 GLB1 GLE1 GLO1 GLYCTK GMEB2
GMFB GNA13 GNA15 GNB4 GNG4 GOLGA1 GOLPH3 GPATCH8 GPR155 GPR17 GPR179 GPR26 GPR45 GPR78 GRB2 GRIA2 GRIA4 GRIK3 GRIP2 GRK3 GRM1 GRPEL2 GSDME GTF2I GUCY1A1
GULP1 GXYLT1 HACL2 HAPSTR1 HAUS6 HBEGF HCCS HDAC2 HES5 HIC2 HIGD1A HIPK2 HKDC1 HLA-DPB1 HLA-DQA1 HLA-DRB3 HLTF HM13 HMCES HMGA2 HMGN2 HNRNPA2B1 HNRNPUL2 HOOK1 HPS5
HRH4 HSD11B1L HSP90AA1 HUNK HYPK IDH1 IFFO2 IFITM10 IFT54 IGF2BP3 IKZF4 IL12RB1 IL18BP IL1RN IL21R IL22RA2 IL6ST ILDR2 INO80D INPP5B INTS11 IQGAP2 IRF4 IRS1 IST1
ITGB8 ITPR2 ITPRIPL2 IVNS1ABP JDP2 JMJD6 JPH1 JRK JUNB KAT7 KCNA1 KCNA2 KCNA6 KCNB1 KCNJ1 KCNJ16 KCNJ3 KCNMA1 KCNMB4 KCNN3 KCNS2 KCNT2 KCTD20 KCTD6 KDM3A
KDM5B KIAA0040 KIAA0513 KIAA0825 KIAA1210 KIF1B KIF3B KIF5B KIF5C KIT KLB KLF12 KLF13 KLF16 KLF17 KLF9 KLHDC1 KLHDC10 KLHL18 KLHL4 KLHL5 KMT2A KMT2C KMT2E KMT5A
KPNA4 KPRP KREMEN1 KRT32 KRTAP24-1 KRTAP5-8 KSR2 L2HGDH LACC1 LAMP2 LAMTOR3 LBH LCA5 LCLAT1 LDB1 LGALS8 LGI2 LGR4 LGSN LILRB3 LINC02693 LIPT2 LMTK2 LMX1B LOX
LPP LRATD1 LRCH1 LRP8 LRPAP1 LRRC27 LRRC36 LRRK2 LRRN4CL LSM11 LTBP2 LUC7L3 LUZP4 LY6D LY75-CD302 LYRM2 LYRM7 M6PR MACIR MAEL MAF MAML1 MAP3K1 MAP3K2 MAP3K21
MAPDA MAPK1 MAPK1IP1L MAPKBP1 MAPRE2 MARCHF1 MAU2 MBD1 MBD4 MC2R MCFD2 MCM6 MCMDC2 MED12L MED13 MED20 MED22 MED29 MEF2C MESD MFAP5 MFHAS1 MGAT4A MGLL MIER3
MIPOL1 MKLN1 MKRN2 MLC1 MME MMP8 MORC3 MOSPD3 MPPE1 MPZL1 MR1 MRAP2 MRPL15 MRRF MRTFA MS4A1 MTHFD2 MTHFR MTSS1 MTUS2 MTX3 MUC17 MUL1 MX2 MYB
MYBPHL MYO18A MYO1E MYSM1 NAA15 NAA16 NAA30 NABP1 NAMPT NAPB NATD1 NAV1 NAV2 NCOR1 NDUFA5 NDUFV3 NEDD4 NEDD4L NEK9 NF2 NFASC NFATC2IP NFATC4 NFE2 NGB
NGRN NKAPD1 NKD1 NLRC3 NLRP9 NOLC1 NPR3 NPRL3 NPTX1 NPY1R NR1I2 NR2C2 NR2E1 NREP NRK NSRP1 NTN1 NUCKS1 NUDCD3 NUDT16 NUMBL NUP153 NUP160 NUTM2D OCIAD1
ODF2L OPA1 OPCML OR11A1 ORAI2 ORC4 OSR1 OTUD7B OTULIN OXTR PABPC4L PACC1 PACRGL PAGR1 PAK2 PARD3B PATE4 PBLD PCARE PCDH11X PCDH11Y PCDHB3 PCDHGA1 PCDHGA10 PCDHGA11
PCDHGA12 PCDHGA2 PCDHGA3 PCDHGA4 PCDHGA5 PCDHGA6 PCDHGA7 PCDHGA8 PCDHGA9 PCDHGB1 PCDHGB2 PCDHGB3 PCDHGB4 PCDHGB5 PCDHGB6 PCDHGB7 PCDHGC3 PCDHGC4 PCDHGC5 PCMTD2 PDIK1L PDK3 PDP1 PDSS2 PEX19
PEX2 PGAP1 PGM5 PHACTR2 PHC3 PHF12 PHF20L1 PHF24 PHKA1 PIBF1 PIK3CG PIK3R5 PIP4K2A PIP4P2 PITPNB PKD2 PKIA PLCL1 PLEKHA2 PLEKHG4B PLEKHH1 PNPO POFUT3 POGK POGZ
POLH POLR2K POLR3A POLR3G PON1 POP5 POSTN PPARGC1B PPCDC PPIL4 PPIL6 PPIP5K2 PPM1A PPM1H PPP1R12A PPP1R9A PPP2CB PPP2R1B PPP2R2C PPP2R5C PPP2R5E PPP3CB PPT1 PRDM15 PRICKLE2
PRIMA1 PRKAA2 PRKCB PRKCE PRND PRP4K PRR23A PRRC1 PRRC2B PRRG1 PRTFDC1 PRTG PSIP1 PSMB1 PSMD7 PSME3 PTAR1 PTGDR PTGER3 PTGR1 PTGR2 PTGS2 PTP4A2 PTPN3 PTPRF
PTPRN2 PTPRT PUM3 PUS7 PYGO2 QSER1 QSOX2 RAB11FIP2 RAB15 RAB2B RAB33B RAB36 RAB3IP RABIF RACGAP1 RAD23B RADX RANBP2 RAPGEF2 RAPH1 RASD2 RASSF6 RBM8A RBMS2 RCHY1
RELA REPS2 RET RFK RFT1 RFTN1 RGMB RGS5 RHBDD2 RHOA RHOQ RIGI RIMBP2 RIMKLA RIMOC1 RIOX2 RIT1 RMDN3 RNF11 RNF121 RNF149 RNF168 RNF19A RNF212 RNF213
RNF216 RNMT ROBO2 RPGR RPL15 RPL22L1 RPL32 RPRD1A RPRD2 RPS13 RPS6KA3 RRM2 RRP1B RTL8B RUSC1 RWDD4 RXRA SACM1L SACS SAMD12 SAMD4A SAMTOR SAP30BP SART3 SAYSD1
SCARA5 SCG5 SCML4 SCN4A SDC3 SDHAF2 SEC61A2 SECISBP2L SEMA3C SEMA3G SEMA6A SEMA6D SENP5 SEPTIN8 SERF2 SERINC5 SESTD1 SETD6 SEZ6 SFT2D1 SGK3 SH3BGRL2 SH3BP2 SH3GL1 SH3PXD2A
SH3RF1 SH3TC2 SHPK SHROOM2 SHROOM4 SIKE1 SIRT1 SKIL SLC12A5 SLC20A1 SLC22A5 SLC25A26 SLC25A36 SLC25A53 SLC28A2 SLC29A3 SLC30A10 SLC35C1 SLC35F1 SLC37A3 SLC38A1 SLC39A13 SLC51A SLC6A15 SLC7A14
SLC9A8 SLCO1B1 SLCO3A1 SMAD2 SMAD5 SMARCA1 SMC1A SMC2 SMIM12 SMIM15 SMPD3 SNX1 SNX13 SNX18 SNX27 SNX29 SNX31 SNX6 SNX8 SOAT1 SOCS4 SON SORL1 SORT1 SOSTDC1
SOX12 SOX6 SPATA6L SPNS2 SPPL3 SPRED3 SPRTN SPRY1 SPTA1 SPTY2D1 SRPK1 SRRD SS18L1 SSH2 ST6GAL2 STAG2 STC1 STC2 STK24 STRBP STRN STX17 STX3 STXBP4 SUB1
SUSD6 SV2B SVEP1 SWAP70 SYNM SYT15 SYTL4 SYTL5 SZT2 TAB2 TAF1 TAOK1 TAPBP TARDBP TBC1D15 TBC1D20 TBL1X TBX1 TC2N TCF12 TCP10L TEAD1 TENT5A TEP1 TFB1M
TFCP2L1 TGFBR2 THRA THSD4 THSD7A TIA1 TIGAR TIPARP TLCD5 TM4SF1 TM4SF18 TMCC1 TMCC3 TMED7 TMEM121B TMEM182 TMEM268 TMEM39A TMEM63A TMF1 TMOD2 TMPO TMPRSS11B TMPRSS11BNL TMPRSS13
TNFRSF1B TNFSF10 TNRC18 TNRC6B TOR1AIP2 TOX4 TP53INP2 TPD52 TPMT TRAF3 TRAK1 TRAK2 TRAPPC11 TRAPPC6B TRDMT1 TRIM4 TRIM65 TRPM6 TSHZ1 TSPAN3 TSPY1 TSPY2 TSPY3 TSPY4 TSR2
TTC33 TUB TVP23A TVP23C TWIST2 TXLNB UACA UAP1L1 UBE2Q1 UBE2Q2 UBOX5 UBXN8 UCK2 UGT3A1 UHMK1 UNC13C UNC5C UNC79 UNG UNK UQCR10 UQCRQ USP31 USP38 USP4
USP46 USP47 USP49 USP53 USP6NL VAMP2 VAMP3 VAPB VMA22 VSIG4 VSTM2L VTA1 WDCP WDR33 WDR36 WDR82 WEE1 WIPF2 WNT3A WSCD1 WTAP WWP2 XKR9 XPO4 XRN1
XXYLT1 YWHAB ZBTB14 ZBTB21 ZBTB33 ZBTB34 ZBTB39 ZBTB8A ZBTB8B ZC3H12B ZDHHC21 ZDHHC9 ZFP3 ZFP90 ZFP91 ZFX ZFY ZFYVE16 ZHX3 ZKSCAN7 ZMYM3 ZNF100 ZNF148 ZNF225 ZNF264
ZNF273 ZNF275 ZNF280C ZNF292 ZNF320 ZNF365 ZNF37A ZNF397 ZNF407 ZNF45 ZNF460 ZNF480 ZNF532 ZNF551 ZNF557 ZNF559 ZNF583 ZNF585A ZNF609 ZNF618 ZNF652 ZNF680 ZNF714 ZNF772 ZNF780B
ZNF793 ZNF8 ZNF814 ZNF91 ZNF93 ZNHIT6 ZSCAN22 ZWILCH ZXDB ZXDC
